# membrane assembly

Organism: Homo sapiens
Source: Harmonizome dataset GO Biological Process Annotations 2025
Set type: biological process
Association: gene-biological process associations from curated gene annotations
Measurement: association by literature curation

The aggregation, arrangement and bonding together of a set of components to form a membrane. (Gene Ontology, GO_0071709)

Genes (39):
- CHMP1A (charged multivesicular body protein 1A)
- CHMP1B (charged multivesicular body protein 1B)
- VPS4A (vacuolar protein sorting 4 homolog A)
- ANK3 (ankyrin 3)
- SPAST (spastin)
- CHMP2B (charged multivesicular body protein 2B)
- LRCH4 (leucine rich repeats and calponin homology domain containing 4)
- VPS4B (vacuolar protein sorting 4 homolog B)
- TLCD1 (TLC domain containing 1)
- NSFL1C (NSFL1 cofactor)
- TLCD2 (TLC domain containing 2)
- RFTN1 (raftlin, lipid raft linker 1)
- SPTBN1 (spectrin beta, non-erythrocytic 1)
- UBXN2A (UBX domain protein 2A)
- CHMP4C (charged multivesicular body protein 4C)
- CHMP4B (charged multivesicular body protein 4B)
- NLGN3 (neuroligin 3)
- IL1RAPL1 (interleukin 1 receptor accessory protein like 1)
- PTPRD (protein tyrosine phosphatase receptor type D)
- EMP2 (epithelial membrane protein 2)
- S100A10 (S100 calcium binding protein A10)
- NLGN1 (neuroligin 1)
- STX4 (syntaxin 4)
- NLGN2 (neuroligin 2)
- NRXN1 (neurexin 1)
- UBXN2B (UBX domain protein 2B)
- CHMP2A (charged multivesicular body protein 2A)
- UGCG (UDP-glucose ceramide glucosyltransferase)
- PTEN (phosphatase and tensin homolog)
- DMKN (dermokine)
- NLGN4X (neuroligin 4 X-linked)
- CHMP6 (charged multivesicular body protein 6)
- CORIN (corin, serine peptidase)
- CHMP5 (charged multivesicular body protein 5)
- RNF103-CHMP3 (RNF103-CHMP3 readthrough)
- STX2 (syntaxin 2)
- CHMP7 (charged multivesicular body protein 7)
- NRXN2 (neurexin 2)
- ANXA2 (annexin A2)

Link: http://amigo.geneontology.org/amigo/term/GO:0071709
